Organism: Rattus norvegicus
Source: miEAA, GO Annotations indirect mature

microRNAs (33):
- rno-miR-503-5p
- rno-miR-135a-5p
- rno-miR-7b
- rno-miR-146a-5p
- rno-miR-19b-3p
- rno-miR-98-5p
- rno-miR-106b-5p
- rno-miR-93-5p
- rno-miR-30a-5p
- rno-miR-1-3p
- rno-miR-433-3p
- rno-miR-101a-3p
- rno-miR-206-3p
- rno-miR-29a-3p
- rno-miR-200a-3p
- rno-miR-208b-3p
- rno-miR-7a-5p
- rno-miR-290
- rno-miR-17-5p
- rno-miR-338-3p
- rno-miR-124-3p
- rno-miR-107-3p
- rno-miR-27a-3p
- rno-miR-31a-5p
- rno-miR-21-5p
- rno-miR-146b-5p
- rno-miR-145-5p
- rno-miR-181a-5p
- rno-miR-30c-5p
- rno-miR-34a-5p
- rno-miR-27b-3p
- rno-miR-30b-5p
- rno-miR-182

microRNA set: transcription regulator complex (GO:0005667)
